# zinc ion import into lysosome

Organism: Gallus gallus
Source: Gene Ontology annotations
Aspect: biological process
Evidence codes: IEA electronic annotation

The directed import of zinc(2+) from the cytosol, across an organelle membrane, into a lysosome.

Genes annotated directly: involved in, IEA (4):
AP3D1, SLC30A2, SLC30A3, SLC30A4

Identifier: GO:0140916
Parent terms: is a lysosomal transport; is a vacuolar transmembrane transport; is a zinc ion import into organelle
